# Human rhinovirus B6 1C (VP3)

Organism: Homo sapiens
Source: Enrichr library Virus-Host PPI P-HIPSTer 2020
Set type: human proteins that interact, or are predicted to interact, with a virus or viral protein
Resource: http://phipster.org/

Genes (47):
- CFHR4 (complement factor H related 4)
- NMT1 (N-myristoyltransferase 1)
- CSNK2A1 (casein kinase 2 alpha 1)
- DNAL4 (dynein axonemal light chain 4)
- YWHAG (tyrosine 3-monooxygenase/tryptophan 5-monooxygenase activation protein gamma)
- VSTM2B (V-set and transmembrane domain containing 2B)
- MPZL3 (myelin protein zero like 3)
- SVEP1 (sushi, von Willebrand factor type A, EGF and pentraxin domain containing 1)
- CFHR1 (complement factor H related 1)
- SCN2B (sodium voltage-gated channel beta subunit 2)
- CD55 (CD55 molecule (Cromer blood group))
- SFN (stratifin)
- DYNLL1 (dynein light chain LC8-type 1)
- STAT3 (signal transducer and activator of transcription 3)
- ICAM1 (intercellular adhesion molecule 1)
- YWHAB (tyrosine 3-monooxygenase/tryptophan 5-monooxygenase activation protein beta)
- SRPX (sushi repeat containing protein X-linked)
- CSMD1 (CUB and Sushi multiple domains 1)
- ICOS (inducible T cell costimulator)
- IGSF3 (immunoglobulin superfamily member 3)
- SRC (SRC proto-oncogene, non-receptor tyrosine kinase)
- CFHR5 (complement factor H related 5)
- FBLN7 (fibulin 7)
- VCAM1 (vascular cell adhesion molecule 1)
- CFHR3 (complement factor H related 3)
- SELP (selectin P)
- CSMD2 (CUB and Sushi multiple domains 2)
- CD8A (CD8 subunit alpha)
- YWHAH (tyrosine 3-monooxygenase/tryptophan 5-monooxygenase activation protein eta)
- HAPLN1 (hyaluronan and proteoglycan link protein 1)
- CD101 (CD101 molecule)
- NPM1 (nucleophosmin 1)
- YWHAQ (tyrosine 3-monooxygenase/tryptophan 5-monooxygenase activation protein theta)
- CFH (complement factor H)
- DYNLL2 (dynein light chain LC8-type 2)
- FN1 (fibronectin 1)
- YWHAE (tyrosine 3-monooxygenase/tryptophan 5-monooxygenase activation protein epsilon)
- CD8B (CD8 subunit beta)
- YWHAZ (tyrosine 3-monooxygenase/tryptophan 5-monooxygenase activation protein zeta)
- EP300 (EP300 lysine acetyltransferase)
- GRB2 (growth factor receptor bound protein 2)
- ATM (ATM serine/threonine kinase)
- TIMD4 (T cell immunoglobulin and mucin domain containing 4)
- CFHR2 (complement factor H related 2)
- C4BPB (complement component 4 binding protein beta)
- BRCA1 (BRCA1 DNA repair associated)
- JAML (junction adhesion molecule like)
